# ZNF45 (zinc finger protein 45)

Organism: Homo sapiens
Source: ChEA3 tissue library, upper GI
Content: genes co-expressed with the factor in samples of this tissue

Co-expressed genes (300):
CFL1P7, RP11-395C17.1, RP11-317B7.2, UQCRC2P1, AC126365.1, SLC25A5P3, CD177P1, CASP5, POM121L8P, RPL35AP32, DAQB-331I12.15, GUCA2A, SLC26A3, MAPK11, EIF1P7, RP11-613H2.2, MRPL37P1, YBX1P1, EEF1A1P11, CYP4Z1, PCDHGB1, MEIS3P1, RP13-582O9.6, CDC42P6, IFITM10,
RP11-347H15.2, CNTNAP1, DUSP22, CIDEC, FSCN2, RP3-347M6.2, CCNL1, EEF1A1P28, KL, CYP3A7-CYP3A51P, CMA1, CIART, RBM17P3, NRBF2P4, CYP51A1P3, TRAV39, SLAMF8, COL4A4, DONSON, DGCR8, SMPX, RPL12P16, NPR2, LSM1P1, C3orf70,
NOP56P1, ZBTB46, RECK, FITM2, SMG1P4, AGAP7P, MYO7A, RP11-134E15.2, RPL7P1, C4B, RPL12P23, GPX1P1, DDI2, GLUD2, FGD6, CYP1A1, SLC6A2, ZNF329, TRPM6, SHPK, LRP5, CLIC4P1, TPI1P1, AC009487.6, BLTP3B,
RPL7AP6, MAP2K4P1, SVEP1, FRG1GP, PLXND1, RP13-104F24.1, PRELID1P1, PRH1, PPTC7, MYADML, CD274, APOM, ELMO1, YTHDC2, AC090498.1, PCDHGA2, PZP, ACO1, GIPC3, MCM3AP, NPR1, ZNF222, RPL31P57, TAGLN2P1, IFIT5,
RTN4RL1, ARPC3P1, AL022067.1, RP11-34P1.2, HTR2B, CTA-253N17.1, IPO8P1, FAM13B, ACRV1, RPL34P1, CLVS1, FMNL2, SYNPO, RLIMP2, TMEM43, WDTC1, TERF2, GS1-124K5.2, HMGB1P35, GPI, PIK3R3, RPS7P11, BRI3BPP1, TBL1XR1, TRPM7,
RP1-13D10.3, UBE2NL, TRANK1, ZNF737, EXOC4, DLL4, GPAM, CCDC188, RAB3IL1, RPL12P6, RP11-561N12.6, MYRFL, CTD-2026G22.1, TM6SF1, PRPS2, LRGUK, RGPD4, RAB28P3, HMG20A, HEATR1, CCN4, MAP1S, AC090286.2, RAB28P2, AC254788.1,
PCDHGB5, AL135787.1, MYH10, ZNF331, ALDOAP1, ZBTB38, CHD1L, ADGRF5P1, KDM3B, RP11-745A24.1, VPS50, CAP2, RP11-212P7.1, RP11-67P15.1, ANKDD1A, NSFP1, RPL23AP73, MAPK1, DDX47, CSF1, USP31, LYRM9, RP5-994D16.12, RNF6, RP11-548K23.11,
MFSD1P1, FBXL9P, HNRNPA1P5, ACTN2, CEACAM5, ZNF767P, SETX, RP11-529K1.3, ERN1, ANO2, SLC6A5, HNRNPUL2, SLC25A35, MROH2B, VPS33B, THOC1, ITPKB, PGRMC1, HNRNPA1P23, RP11-730A19.5, PIGV, MAOB, KLF2P1, FMC1-LUC7L2, EDC3,
DUSP15, RP11-144C15.2, GABRA5, GLB1L, ZNF566, NDST1, EFR3A, AC096949.1, LATS2, DSE, ZNF3, NT5M, DPY19L2P1, UBR5, ACADM, MTRNR2L5, ZSCAN4, SARDH, ETV7, GPS2P2, PPP6C, HNRNPA3P11, STIMATE, HEATR6, C2orf76,
RP13-650G11.1, AC016739.2, CICP22, RPS20P22, GTF2A1L, RP11-162P23.2, ZNF507, NCKIPSD, PRSS36, CH17-260O16.1, NPEPL1, RPS7P14, TIGD4, METTL1, RP11-6B6.3, NEK6, CCDC9B, RP11-162A12.3, CD99L2, KIF21B, SEMA3A, AIFM3, CTIF, PSTPIP2, PLCL1,
POT1, DTX3, MANBAL, DPY19L1P2, IGKV2D-28, NRBF2, TIPARP, DMRTA1, SYNJ2, CASTOR3P, PLEKHH1, RGL1, APOC1P1, AP4E1, IL16, PTPRB, MUS81, NEDD1, RP11-486A14.1, PDZD2, CHPF2, FSTL5, TTC23, RASL12, CH17-64J14.4,
RPSAP37, C1GALT1P1, AGAP1, GXYLT2, USP25, RAB22A, HEXB, PADI2, DHX35, ACOT1, CUL7, HSD17B12, DUSP8P5, CLPTM1L, FCGR2A, FTH1P23, SESN2, ZNF658B, RPL37P3, RP4-657E11.10, LTO1P1, OGFR, ZNF256, CRIM1, DCHS1
